Organism: Homo sapiens
Source: miEAA, NPInter mature

microRNAs (2):
hsa-miR-370-3p, hsa-miR-6893-3p

microRNA set: NONHSAG053753
